Organism: Homo sapiens
Source: GTRD 20.06 (part 1 of 6)
Method: at least one ChIP-seq meta-cluster of the factor in the promoter, -1000 to +100 bp from the transcription start site

Bound genes (17087):
ENSG00000236818, DNM3, KDM4B, LINC01271, VCX3A, ENSG00000258186, CBX8, SUSD5, ZDHHC12, KMT5C, LINC00445, MIR708, SCAND3, SLC5A4P1, S100A4, PRORSD1P, DPAGT1, ENSG00000229083, WASHC5, AC008443.4, TNFSF12, IDO1, AC008760.2, KRTAP10-11, GATA6,
LOC100131939, CBX1, UBE2O, ENSG00000225811, MIR28, NTNG1, CTSK, PCSK2, ENSG00000226519, ZNF189, EHBP1, ACTR3C, FREM2, ADAP2, AHRR, MROH6, GRPEL2, AC243654.3, ENSG00000254507, IHO1, COP1, CCDC30, CCPG1, SDHAP2, H3C7,
AL020997.2, PRSS16, SMG9, HNRNPA0, LOC101060119, NUDC, AC008875.1, STX6, CLEC5A, SNORD109B, PDK1, FGF22, CALB1, ARRDC4, B3GNT8, AC027373.1, STARD13-AS, ENSG00000255368, GLO1, CASD1, ARL3, LGI1, SEC31B, LRIG3, DEFB104A,
DNMT1, ENSG00000279378, CTDP1-DT, XPNPEP1, OGA, RNU7-77P, NUFIP2, ZNF780A, CCDC82, ENSG00000263862, TEKT5, TAS2R39, TMEM79, AC092920.1, TTC12-DT, KTN1-AS1, ZRANB1, LNCMB1, TMOD2, SRR, COPG1, UBE2E2-DT, BMS1, CDK7, CAB39,
ANK2, C18orf32, DEFA8P, MIR4665, ENSG00000250025, DHX37, FDXR, DOCK10, LINC02716, TPRXL, RPAIN, CYP2AB1P, RPL10, DYNLT3, PIGL, MTND4P5, ENSG00000279840, AC026471.3, ENSG00000267036, IFNA21, TUBGCP3, ENSG00000249898, ENSG00000268230, TFRC, CYP2A6,
SYNPO2, ENSG00000218730, SLC12A8, ENSG00000279422, RGS2, RNF139-DT, TRIM67-AS1, ZNF467, WDR5, MIR1252, MID2, MBNL1, AC010333.3, SPAG9, PCDHGC3, KNOP1, ENSG00000251504, CGB1, EGLN1, AC015819.2, CD37, POC1B-GALNT4, H2AC8, AC104791.1, PDZD11,
RPL10L, ENSG00000224647, MCM5, UNC93B8, SERPINA5, FER, MIRLET7I, ENSG00000240435, GYPB, RPL21P63, BORCS7, AC079148.1, SLC38A7, DHRS13, TRIR, NEURL1, ENSG00000239941, PCDH1, AC027031.2, MIR6859-1, SESN1, NOL9, CRIP2, WAPL-DT, RNA5SP40,
ENSG00000279971, DNAJA4, JMJD8, FSTL3, LINC01148, ENSG00000182722, ENSG00000237380, TMEM138, TRIML2, BLCAP, ARMC5, TIMM50, FOXP2, AC092953.2, AC008764.6, OR9G3P, GAK, C2CD2, CRACDL, FCGRT, ZNF503-AS1, MACF1, MIR6068, AC005759.1, RNU6-1037P,
SRD5A1, SERTAD3, H2AC13, INO80, SLC25A12, LOC124900240, AC023595.1, GAPDH, EEF1AKMT2, TRIM69, PHLPP1, LSM14B, ENSG00000227508, VANGL2, UGT2B4, RNF167, ENSG00000235910, OR8G5, ENSG00000234556, PCDH9-AS2, AL137779.1, RPL8, LINC00707, ENSG00000270654, MTND3P12,
RBKS, ENSG00000258427, LDLRAD4, BBOF1, SYVN1, CNTF, MKNK2, RNF150, PDIA3, CPEB2, AL158151.3, GATAD2B, FHL3, NRXN3, MIR3913-2, ARHGEF3, CAMK2D, RBBP8NL, OR6V1, KIF4A, SECISBP2, ZNF300P1, NCOR1, LINC02980, ENSG00000278861,
MAGI2-AS3, FOXN2, ENSG00000201533, MIR4453HG, KXD1, AL133304.1, ENSG00000266153, PPM1K, LOC124900237, LINC01315, TBC1D30, LOC100419861, ZFP82, NDUFS7, AC254633.1, KANSL1-AS1, ZNF335, CYP39A1, PTPRG-AS1, H3C9P, AC010271.2, ENSG00000272205, AC011912.1, ZNF430, HSPA4L,
ENSG00000228144, ENSG00000274915, CSRP2, MIR3194, SLC25A42, MTMR2, IFT172, RHBDD1, IER5, ALS2CL, LINC03041, AL359711.2, LRRC58, TRIM9, HCCS, ENSG00000276019, WSCD1, LTBP1, HMOX1, SLC2A1, ENSG00000233246, COXFA4L3, AQR, USF2, EFHC1,
TTC29, VMP1, AC087190.2, MDK, AHR, IGDCC3, AP002802.1, CBR1, ENSG00000219891, ENSG00000241462, CYB561D1, MRPL2, MPDU1-AS1, ENSG00000229947, MAP3K7CL, ENSG00000251571, HMGN1, ITIH3, PTDSS1, HARS2, RNVU1-4, CDHR3, USHBP1, F2R, CHAC1,
EPCIP-AS1, PEX10, MXD3, RNU6-339P, AL592148.3, RAE1, PTCD1, TFIP11-DT, ENSG00000229345, IFRD1, JUN, SENP7, LGALSL, TMEM39B, GPR143, ENSG00000277124, TCP10L, TMEM123, WDR83OS, RPL35AP29, SMIM15, MYH9, MED22, GCNT3, RN7SL209P,
DAG1, SQOR, CHID1, LRPPRC, ARID1B, MIR4477A, PHB2, LINC01144, APEH, ZNF436-AS1, DCAF4, ENSG00000258685, CDC42EP3, RRS1, IL17RA, MIR5684, ENSG00000279939, AL365205.3, AGAP1, PACRG-AS2, ENSG00000249116, SSBP1, DYNC2LI1, LOC101929408, ENSG00000259678,
SNHG3, SFXN1, ZMPSTE24, PIP4K2B, DNAH14, SNORD14B, MIR331, TMEM168, ENSG00000215878, ROR1, PSMD3, PARD6A, ZNF547, MIR645, ENSG00000258633, RABEP1, AL358472.4, ENSG00000228327, AC144831.1, LOC105377198, KRT1, FAM221A, HOXD8, CCDC90B, IPO4,
PCSK7, LOC101928893, AXDND1, SCAMP1, LOC124901995, WTAPP1, YY1AP1, ENSG00000223679, ARHGAP12, ENSG00000214761, AC006449.6, VSIG10, MIF4GD, AC018695.6, DDX52, ZNF892, BMP2K, FGFR1OP2, ENSG00000245958, TANGO6, RN7SL518P, OLA1, AC009163.7, COPE, SWSAP1,
LGALS9, AL359710.1, AC002563.1, ENSG00000243864, ENSG00000250222, ITSN2, SNRPD3, MIR8053, ECH1, RNU1-103P, LOC124901355, SNAI2, TERF1, AC023137.1, VN1R2, CBX3, BACH2, ENSG00000215158, ANGEL2, NOD1, PPT1, DNAAF3, TMEM223, CD320, USP12,
LINC02395, STX1A, FAM229A, SRGAP3, PRNT, SF3A2, AC016526.4, ENSG00000225112, ZNF785, SNHG12, GOLGA4, TMC5, STEAP3, RPL7AP70, ENSG00000227776, ENSG00000227910, BARHL2, RPS12P29, WARS2-AS1, DPM1, SCAMP3, EIF2AK4, ATP6V1G1, ZNF23, TGFBR2,
ENSG00000257488, ZNF628, STK4, TRAV8-1, FBXO8, ENSG00000279041, LRRC51, SH3D19, MEX3D, LOC102724710, SEC31A, ENSG00000268864, PRKCZ, AC012593.1, AXL, SF3B4P1, NLRP7, ACSM4, XYLT1, RPS13, IFT22, CSNK1G2, VASH2, TBCA, DMPK,
ENSG00000223822, ZFHX2, TMEM165, ELFN2, KIF16B, ARRDC3, AL355073.2, ENSG00000270870, LOC100422685, ENSG00000226856, SYS1, LINC00910, ENSG00000255508, PWP1, EAF2, LOC101928053, ERFE, CDKL3, MIR3177, ENSG00000260887, EVI5L, ZBTB12, TFG, CLEC4C, PIM1,
KPNA7, FRG1JP, FENDRR, TNFRSF14, SSBP3P5, SPINK7, SNRPA1, PIH1D2, CNFN, ST3GAL3, SCARNA2, RNF6, ENSG00000260000, EEIG1, AP1S2, C1orf105, BCORL1, PSMB3, IMMT, RPL6P18, MTATP6P13, NBPF3, C2orf92, ENSG00000255369, VPS4A,
MAST2, ENSG00000260156, LSM11, AKIRIN2, ENSG00000279713, IGHV3-23, B4GALNT1, FXYD5, SHC4, ZBTB40, IKBKB-DT, SAFB, CFAP52, FOXK2, AC242426.2, ENSG00000119812, PSG11, SYNGR3, AARSD1, TOX4, RAB11B-AS1, RPL13AP27, ZNF114, HEATR1, AP2B1,
RNF215, CASP2, TEX22, ENSG00000250309, TPI1, SLC25A6, AMOTL1, AC022509.4, SLC35H1, ALDH7A1, OLMALINC, CEP85, ATP13A3, IRAK4, FAM131C, DGKZ, NEMP2, DEXI, RN7SL305P, ACTG1P23, AL138899.1, KLC2, TSNARE1, TBX2, ARHGAP27,
TIA1, TTC39C, ENSG00000250938, ENSG00000272162, STUB1-DT, ZNF219, ENSG00000271057, GPR19, CCNT1, ENSG00000238077, ENSG00000231711, HORMAD1P1, ENSG00000267737, SORCS3, PTGFRN, RNU6-89P, ENSG00000215006, ADAP1, GPR3, ENSG00000259498, MTFR1, GADD45GIP1, ALG10B, MIR941-3, TMEM178A,
CCDC88C-DT, AC073842.2, PLCD1, LOC100419704, TRMT6, MPHOSPH10P1, COQ7, OR8T1P, EBNA1BP2, UAP1, ENSG00000237382, CCT7, ZNF609, AC007881.3, ENSG00000265342, DBNDD2, LCN9, TNNT3, FSD1L, ENSG00000178636, ZPLD1, PPP4R3B-DT, HFM1, FNBP4, CDR2,
CFH, AC026691.1, ENSG00000277143, AL138916.1, RNA5SP111, CISTR, KDM5C, SIRT2, FOLR3P1, MTG2, ZFYVE19, LINC01164, HNRNPA1P34, PRR13, HGS, ZNF226, ENSG00000260285, H4C11, TUBG1, TEKT3, ZNRD2, ENSG00000277715, ENSG00000248101, DOC2A, NAPA,
NIFK-AS1, LINC01103, TMEM18, MTSS1, TUT4, COPB1, ABHD17C, HJV, BBS7-DT, TMEM37, AC022146.2, MYT1L, RPS6KA4, ENSG00000253395, LINC01511, DOT1L, ENSG00000269978, DYNLRB2, INSIG1-DT, AL357673.2, CAT, LINC00052, RAB3GAP2, LMNTD2, COPA,
RCCD1, KCNJ11, LOC100420642, APP, AC120114.2, ZNF148, MIR615, ENSG00000227706, HS6ST2, LRRC57, ANKLE2, OR52J2P, TMEM25, COL11A1, ENSG00000250913, ESCO1, PGP, ENSG00000259164, RAD9B, LGMN, HNRNPH1, ENSG00000249264, CYP2C9, FBXL6, TMEM266,
EDEM3, IL2RB, AC126763.1, AC067751.1, CDH18, SMIM24, ENSG00000220758, DBIL5P, GRAMD1C, MIR876, AC073046.1, ENSG00000196605, ENSG00000279333, NOSTRIN, ITPR2, DSCAML1, PES1, TCEA1, ANKRD34A, ACO2P1, PAX8-AS1, L3MBTL1, ENSG00000233516, ARID3B, MAP6D1,
TDG, SLX4, CLPB, MOB3B, KCNJ15, MTND2P22, LOC100505942, CLN3, RGMA, SEC22C, SLC2A14, AC017104.3, LINC02571, DRC12, ATRX, BSG, TRA2B, ERVE-5, MCM10, TRAPPC3L, RNU6-311P, ENSG00000226085, LYPD3, LOC124902752, AL592182.1,
TTR, AKAP1, ENSG00000226200, AC079362.1, FAT2, TBC1D19, GTF3C2-AS1, KCTD11, STYXL1, FBXW5, LOC392787, CDCA2, REX1BD, RNU6-763P, H3C4, AC007950.2, AFF4, AEN, RN7SL446P, ENSG00000281938, DCUN1D5, ISM2, FNIP1, ENSG00000229131, DDX11L17,
HSD17B12, ENSG00000279472, KLK15, GMPPA, OIP5, THOC2, SETD9, ENSG00000230641, METTL2B, FBXL14, AC096759.1, AC006026.3, ENSG00000228201, RAB27B, EXTL3, SPEF1, ENSG00000254779, TMEM9B, SHF, RHOU, MAP3K3, DNPH1, TMLHE, QARS1, NT5DC1,
ZNF833P, GPR137, SAXO2, RNA5SP231, CRABP2, RN7SL141P, PRR3, ZSWIM4, ENSG00000259900, PDE1B, WDR27, CDK11A, MPV17L2, C22orf46P, FMN1, CBY2, SUGT1P4-STRA6LP-CCDC180, AC068759.1, AC021785.1, AC023509.3, DGKD, TP53TG5, GDAP2, AFF1, MIR4515,
RPL23AP21, GPN3, FGF13, CBFA2T3, PCMT1, ENSG00000238173, ATF7IP, CATSPERD, ENSG00000225978, CCDC77, ADGRV1, ACSF3, TMED4, TRIP4, ENSG00000197182, LINC01020, GRINA, FBRS, RBBP8-AS1, ZNF263, PFKL, CHD8, B2M, RN7SL597P, RECQL4,
DNAJC5, ENSG00000283620, CENPC, ENSG00000244286, LRRC37A5P, ECPAS, AC097382.1, TGOLN2, PARP6, RC3H1, ENSG00000280247, ACSS2, ENSG00000235010, SPART-AS1, NPSR1-AS1, TUBA1B, AC125494.1, AC073050.1, ZNF667, SLC19A2, KDM4C, AC011005.4, ST7L, CPEB1, IARS1,
DDX39B, LOC100421257, SH2D7, RYR3, SMAD5, RPS26P21, NCSTN, REPS2, ENSG00000225167, RPL34P18, RNU4-51P, PHB1P4, ENSG00000250393, NUP50-DT, LOC105372710, THAP7-AS1, ENSG00000226435, RDH10-AS1, RN7SL553P, BSDC1, RBBP4, ENSG00000237854, RO60, MAFK, COIL,
EEFSEC, FAM217B, BKGD, CCT3, COPS7B, AC073878.2, PCNP, DFFB, ZNF441, AL158847.1, KANSL1L, ELOA, RPS24P6, 7SK, OAS1, TFPI, TGS1, AK9, SPRY1, RASGRF2, IARS2, CDC37, DNAJB5-DT, ZNF34, TIGD2,
SDHAP3, ENSG00000249539, SCP2, LRRC14, ACVR2B, AP001619.1, ENSG00000253603, LIMCH1, S100A10, ASAP2, CCDC126, MRPL19, NT5DC2, IFI35, AC006487.2, PPIL2, LEFTY2, ENSG00000228175, MIR4727, FCMR, CEP44, GATA2, TRIM36, SIX1, KRABD3,
GRIA1, DCTN2, USP38, ATG16L1, RNU6-844P, ZNF41, ENSG00000253124, AL390816.1, SPMIP2, SAC3D1, RCAN3, LINC02762, ZNF26, CACHD1, RNF32, ATP6V1G2-DDX39B, PRKAR1A, RNASE10, LOC100996696, RNU6-1019P, RN7SKP57, AC005725.1, HNRNPK, ZBTB41, LINC02667,
LOC347097, AMFR, RNU6-786P, DYRK3-AS1, ARPC1B, RINT1, UBE2T, AC087239.1, ABLIM1, NUDT3, NAA40, DKKL1, INPPL1, ENSG00000213985, ANK1, CEP250, CTNNBL1, CSRP3, ELL2, POLN, GAS6, DDOST, RANBP9, IGF1, WNK2,
L2HGDH, IRX5, SLC9A3-OT1, KCNJ5, ENSG00000260498, RNA5SP412, MCPH1-DT, WASHC4, HACL1, DUS4L, CBLC, TEAD1, SORCS1, ENSG00000248209, ENSG00000233045, MILIP, LOC100128939, MTND1P37, INTS11, CDK6, HP1BP3, ENSG00000225650, ARFGEF1, UCK2, MIR5689,
MGA, FNIP2, AC142472.1, ENSG00000239519, CHD7, ENSG00000237945, TCAIM, ENSG00000256377, TCEAL3, NCOA7-AS1, UNC93B1, TMEM45B, ZNF264, CNTD1, ISCU, AC104237.1, MT-TT, TMEM120B, ZNF514, PRR18, VPS18, RPS3A, CASP4, PLD5, USP28,
ARHGAP25, AC104237.2, ACD, VBP1, AC123595.1, LMNTD1, SMIM13, CDC42EP2, ENSG00000220695, RETREG3, EIF5B, AC005606.1, ENSG00000258384, FIRRM, ERAP1, IL33R, CCNP, GHET1, BATF3, VPS8, AC124944.1, ZNF625, AL031773.1, MTCYBP6, ENSG00000256287,
ENSG00000268858, ABHD12, OR2AT1P, NKAPD1, WDR59, UNC50, ENO1, CACNA2D3, GSDMA, ENSG00000198106, AC010547.2, VIPAS39, OTULINL, PRKRIP1, HNRNPH1P2, OSBPL6, AC008125.1, TBC1D23, CFAP298-TCP10L, HRAS, NACAP10, CDK12, KLHL35, AC073263.2, ACTG1P15,
ENSG00000283580, AC068205.2, ZNF503-AS2, NFIX, EMG1-1, CACNA1D, ENSG00000246250, ETNK1-DT, LOC124904965, LY6K, POLK, STAP2, POLDIP2, TUBB2A, ENSG00000271240, LOC117779438, ACTR3, IGHD3-16, ST20, CNTN5, TMEM259, DNAJC1, LRBA, LOC93429, AC011450.1,
ENSG00000256500, NUDT12, ENSG00000279362, PRSS1, RHCG, MAP4K3-DT, MIR4265, KCTD16, SRP19, IGF2R, Z96074.1, AC002470.1, LOC124900463, RAB3IP-DT, ETV4, FHL2, CD53, ZNF391, SUPT6H, CCDC71L, FBXO45, ENSG00000253244, NOXA1, ELAPOR1, RBM4,
SLC30A1, ENSG00000229970, RPL34-DT, RBM38, SLC39A6, DHCR7-DT, MCM6, IL17D, GPS2, PLN, LAG3, UBE2Q2, OR8H3, XRN1, SNORD59A, H1-9P, UTP4, WASL, AMMECR1, LINC01704, NLK, DNM1, CA9, SOS1, ENSG00000262772,
NUSAP1, LCN2, POU2AF2, BMPER, KANSL3, AC242842.1, SNX4, UBE2J1, CCNB2P1, PTGR2, TRIM65, KRTAP6-3, HNRNPA1, DOK2, AC026191.1, LMF1, AL360295.1, RSBN1, TMEM50A, HERPUD1, UNC13B, RNY1P1, HEY2-AS1, DDX19A-DT, CCNG2,
MYLIP, TKFC, LOC101927661, ZNF276-AS1, INTS4, SHLD2, ENSG00000235957, TSEN15, LOC105377203, ENSG00000254732, LINC01204, ENSG00000250048, ENSG00000270694, ASNSP4, AC110491.1, PSEN1, MAPKAPK5, AC011824.1, TERC, COQ10A, SMAP1, TVP23A, SIDT2, ENSG00000249623, TUBA4A,
ENSG00000237276, ENSG00000258539, SRXN1, WASH3P, DPYSL4, MMD, CASP8, UBXN2A, SLC30A7, HADH, ENSG00000283201, ADORA2A, ENSG00000273084, SEMA3G, AKAP8L, PANK3, ATXN1L, ENSG00000274503, C1orf52, MTND5P14, POP4, ASF1B, VCAN, ZNF37A, SLC25A16,
STOX1, YIPF2, MRPL52, TMEM117, SLC20A1, PTPN23, ABCA4, NFKBIE, HLF, TSNAXIP1, ZNF683, MBTPS2, MADD, CACNA1A, CUL1, FAT4, AL139161.1, ENSG00000282527, PTPRJ, SCMH1-DT, RTN4, ORC4, PLAA, CDC42SE1, CXorf38,
ENSG00000279161, ENSG00000280161, RNF227, PRUNE1, KLF2-DT, MIR4322, LSG1, TNFRSF19, ENSG00000272693, TRIP12, GRAP2, LINC02953, H3-3A, MDGA2, UBE3A, FNTB, QPRT, LOC100652758, RIPOR3, PDE2A-AS1, ZNRF2, ENSG00000259239, ZNF780B, ASXL2, ULBP3,
CTU2, CAPN3, SERTAD3-AS1, CLNS1A, AP4M1, NHLRC1, STX5-DT, C1orf159, RPS6P17, TTLL13, PAG1, SUN3, HOXA4, LOC105370103, FABP5, RNU6-1109P, XPO5, PTPRM, ENSG00000224066, DPH5-DT, GUCD1, RNU12, ENSG00000256681, AC025030.2, CXCL2,
AL049646.1, ENSG00000228918, ENSG00000226419, KATNA1, BIRC5, ZNF316, ENSG00000271784, RPS24P17, PPFIA4, RPS2P24, KCMF1, RAD23A, DYNLT1, SLC25A25, IGLV4-69, CPSF7, COLQ, TRGJP1, RPS23, LINC02372, LNP1, INPP1, LINC01970, MLLT10, IQCH-AS1,
ENSG00000241362, TNFRSF8, AC079801.1, UHMK1, SPIDR, VPS35L, AL158211.2, AKT2, ODAM, ENSG00000236021, PDLIM1, LINC02739, RPS5, GALT, ENSG00000267858, AC011330.2, PPP2R3A, YWHAZ, STXBP1, KHDRBS1, NUP205, CPLANE1, GSTZ1, C9orf163, NME2,
RNF125, POLR2M, C16orf95, PRDX5, DIABLO, FAM133B, AP5B1, TIMP2, C9, CSTB, FANCD2OS, ANO8, FN1, POLR2H, ENSG00000227842, ZSWIM3, ST18, BMPR1AP1, LASP1, LYAR, BTC, SENP3, ELAVL2, RANBP17, SENP2,
IQCK, ENSG00000248245, CSRP1-AS1, OR51F5P, MIR4428, LOC124900372, AC131009.2, AP002478.2, TNS3, CA5B, TSGA10, OR2AD1P, HNRNPF, SMYD2, AC092687.3, RNU6-513P, WEE2-AS1, RLIG1, ASTN2, AC090506.1, GUSBP11, SBNO2, PFN2, MAPK9, MALRD1-AS1,
TMSB10, RN7SL153P, AL022313.2, HACD3, RN7SL266P, SLC52A3, NR4A2, GPATCH3, ZFP64, NLRX1, TXNDC16, ENSG00000282804, ACOT12, SNORD104, MIR4530, OXR1, ETS1, PACRGL, PRR5-ARHGAP8, BMPR2, RCBTB1, AL357140.2, EVA1A-AS, RN7SKP42, DENND1B,
ENSG00000226827, EEF1A1, SAMM50, IGHA2, AC091182.2, CPNE2, SAP30BP-AS1, AC005899.8, CIMIP7, TPT1, AEBP2, PDE7A, GABARAPL2, AF111167.1, METTL3, ENSG00000271464, ZNF98, GNAZ, ENSG00000255000, GCDH, CIMIP2B, GLIS2, ENSG00000262678, SAR1B, NDUFB5,
NDEL1, LINC01484, VIM, AL137856.1, HMGCL, ENSG00000245552, ENSG00000272679, MAML1, FBXL8, DLG4, CCT6B, TRBV20OR9-2, ENSG00000277553, RSBN1L, ARHGAP35, RAB28, RAD54L2, SLC35B1, ENSG00000249740, NAB2, RNF38, AL353708.3, SNX19, AC105105.2, RPL11,
ACTB, ZDHHC11B, STK11IP, AL451085.1, SPIN1, PTGDS, RCC1L, RITA1, ENSG00000279965, ISOC1, ENSG00000216475, ENSG00000234832, ENSG00000239559, H2AZ1, SRPK2, SNX25P1, IL17RE, ENSG00000261832, VPS26A, HDC, RPS9P2, FHL1P1, AC002310.2, MICALL1, ENSG00000274579,
AC083841.3, EDC3, ANKS1B, PPA1, KIDINS220, ACSS1, AL512303.1, MTFMT, AC006369.2, VEPH1, ASAH1, AATBC, TMEM63B, CCDC192, ESM1, STEEP1, CFAP95, NAGLU, PARPBP, AKAP7, MRNIP, PARGP1, PPIG, CCDC9, ATP5MK,
MYF6, BRD2, AARS2, ENSG00000236900, PKN2, MLLT6, FAM222A, TRIT1, BCL2L13, RCOR2, SUPT3H, RNA5SP440, NALT1, ENSG00000255122, AC018814.1, RPL27, C3orf18, ENSG00000223847, PMS2P4, RNASEH2B, RTP5, ENSG00000259867, YTHDF3, LOC105378482, FSIP1,
ERI1, ONECUT1, TUBB, ENSG00000215156, ADIRF, TGIF2-RAB5IF, VPS13D, TJP1, CTRB2, ATP6V0A1, SOX8, TRIM52, NUP188, ZBTB34, GAS7, SPMIP6, LOC124900375, RNU2-34P, ENSG00000233327, AC093503.2, RPS7P6, UQCC4, KSR2, NUP153, ENSG00000228791,
TMEM44, AL450344.3, PHKB, LOC100419912, TRPM7, ANKRD27, ZNF804A, SALL4, CCN3, ENSG00000261242, GLRX, CPEB4, HSP90B1, COPB2, MATN1, H2AZ2, TRAM1, ENSG00000256206, NFXL1, LOC105374655, LINC02749, COL6A4P1, SYPL1, AC096669.1, DCAF8,
LINC02210, NBEA, ENSG00000243368, ARAP2, NDUFV1, BMAL1, NGLY1, TSTD2, ZBTB18, PPFIA3, POLR3C, MIR4470, FAM228B, NDUFS5, ADAMTS15, MRPL45, C1QTNF6, CTR9, DPP3, NRAS, AL596094.1, C18orf54, AC022509.3, UBE2S, RASAL3,
RIDA, AC016027.1, UNC13A, CAPN1-AS1, SCPPPQ1, BFSP2, ATXN2L, NANOS1, ENSG00000248568, LINC02199, MTMR4, MIR3936HG, PATL1, EFNA5, UPK3B, AL122017.1, MYLK, CHRM1, ENSG00000233557, IPPK, PPP1R42, HIBADH, ST8SIA6, RNA5SP532, ENSG00000227616,
NOTUM, TRAF3IP2, ENSG00000204055, CLMP, EFHB, GNPNAT1, SGO1, PRKCSH, GRK6, TMCO2, ELF2, FNTA, CHRM3, ODAD1, TANC1, TMEM64, RAB30-DT, AC093904.1, AL356966.1, EFCAB12, ZSCAN18, BAIAP2-DT, NRG3-AS1, TMED7-TICAM2, PEAK1,
TMEM231, ATXN2-AS, UCP2, AC005224.1, NTN4, CDC73, FXN, ENSG00000231228, CARF, AL031663.3, ENSG00000276975, ENSG00000231881, ENSG00000279091, LINC01128, ENSG00000228275, PATL1-DT, GTF2E1, SPTY2D1, AP2M1, LINC02288, SSR1P2, AC134772.1, LCA5, TMEM230, RNU6-230P,
MIR3147, CCNB3, ENSG00000270891, SNHG18, BANP, SNHG8, ENSG00000237436, ENSG00000257718, RNPEP, ENSG00000206120, IQGAP3, E2F3, CDCP2, APMAP, ENSG00000253981, ZBTB16, SAMD4B, LOC100506271, ENSG00000278681, AL161756.1, ENSG00000280152, OR4S2, MTF2, NTPCR, ENSG00000184617,
PSMB1, AC027307.1, AL137027.1, ZKSCAN2, ENSG00000279933, ENSG00000257875, RNA5SP142, LACTBL1, POLR1F, POLR2G, RGL3, ARHGAP22, POLE3, RAB43, XBP1, GIT2, CLEC3A, GOPC, AP002383.2, NOSIP, GUCY2D, NEBL, ENSG00000004866, CCDC138, MYO19,
FARSA, JMJD6, GDF5, VWA5B2, IRF2BPL, GRM2, ZIM2-AS1, CNIH3-AS2, BTBD6, C5orf15, GUK1, MYADM, NUDT14, AL357832.1, AP001619.2, TTC19, ARL6, RNF157, ENSG00000268744, ENSG00000275294, ADAMTS3, AC003991.1, AC114877.1, ATF4, CLOCK,
SLC16A3, FICD, AK7, ENSG00000188002, EIF3K, SSBP2, SPRY2, HBB, CNBP, KRT5, LOC124903567, DCUN1D4, LINC01686, TRGV4, RFX1, BLOC1S4, ENSG00000257896, ZBED6, F11R, MTARC2, OR5AN2P, MTHFS, ATP5MC2, ENSG00000255121, UBA6,
HAVCR1, YRDC, CHST15, ENSG00000257155, PFDN6, SCGB2A1, SLBP, BCLAF1, AC123912.1, PDZK1IP1, ENSG00000274817, SNORD60, SDF2L1, AP000769.2, MPZL1, AC018557.2, ENSG00000231276, PIK3R4, HSPA1B, ENSG00000259108, IRF2BP2, DHRS7B, ENSG00000258924, OPA3, LNCOC1,
IL1RAP, STK10, DAAM1, VIRMA, ZNF799, TMEM62, MMP26, SHROOM1, AP1G1, ATP2A1, MESD, ENSG00000238081, PGAP4, SLC25A38, AC130324.3, KIAA1671-AS1, KBTBD7, GFRAL, ENSG00000278896, GNB1L, IL12B, ENSG00000217825, TMEM171, WDR82, RBM28,
TMEM87B, TRMT1L, POLI, CYTIP, RNASEH2C, PCNX1, ENSG00000235232, AC095059.1, NADK, ENSG00000277192, OR2W1-AS1, SLC35D4, CEP192P1, COPS6, RAB11FIP1, AC090680.1, LINC00336, MIR22HG, PNKP, DDX18, NCBP2, AL031123.2, CALCOCO1, AP001970.1, RNA5SP166,
ENSG00000226636, NSUN7, ENSG00000259917, GOLGA5, SOCS3-DT, RBM26-AS1, GAL3ST1, CGRRF1, ABHD2, ENSG00000226756, ATP1A3, FABP6, SP100, NONO, AADAT, ABCC10, ARF3, GNRHR2, REV3L, NDUFB9, ENSG00000258038, PXN, ENSG00000235579, HOXD11, MT-TC,
WEE1, ENSG00000267676, SNW1, RIOK2, HMCN1, ENSG00000169093, REST, HEY1, AC008406.1, MIR4276, C8orf48, GRAMD2A, MIR1246, ZNF710, GOLGA6L7, LY9, ENSG00000264300, ENSG00000254313, ZNF687, ENSG00000279305, GSEC, BLNK, LOC100421751, ENSG00000277460, MED14,
PRMT2, ENSG00000242911, LACTB2-AS1, ENSG00000279478, MYRFL, LOC105370061, SCARNA16, UBE2F, EIF2B4, LIPT2-AS1, SPATA33, TRCR1, AC073094.1, AC008937.3, SYT8, ZSCAN32, SACK1E, AOPEP, SNORA71E, HSP90AA1, LRRC43, SEC24B-AS1, AC026124.2, FCER1A, ENSG00000197099,
VPS53, ENSG00000231294, ENSG00000227195, FAM184A, ENSG00000259115, FOXA3, SSPN, ACADM, AC008957.3, ENSG00000260274, BTBD3-AS1, GTPBP8, RALB, DUS2, IL17RC, RNA5SP21, TRAK2, C17orf58, ENSG00000217686, SNHG20, SCLY, NADK2, JUNB, ENSG00000255104, LINC00501,
DBN1, RAET1K, AL138966.2, SNORD43, ENSG00000254487, SHC2, KIF13B, ELK1, GORASP1, SPINK14, DCK, ARL6IP4, USP24, CARMIL1, TOP2B, ENSG00000259424, CALB2, PRPF38A, FBXL2, EPHA4, TSPAN12, ENTPD2, AL031595.3, RPL31P41, PPT2,
ENSG00000214439, NNT, NKX3-1, ARPC4-TTLL3, RGS9, STON1-GTF2A1L, PRMT5-DT, NMRK1, STAU1, Z93241.1, ENSG00000137843, TTC5, ERCC4, TRIM59-IFT80, EN2, JADE1, ABL1, ENSG00000231102, MT-TA, LINC02440, LOC124900382, TYMS, ENSG00000273129, SNORD1B, ENSG00000233229,
FBXO15, FRYL, AC022916.1, ARRDC1, AC106795.2, SNRPGP18, LOC124900330, RRS1-DT, TRIM31-AS1, PDIK1L, ENSG00000277188, PDCD1, AC016405.2, CERK, FYTTD1, SNORD3P1, TOMM6, ARID1A, LINC00917, ANKRD46, RFT1, ENSG00000267905, GRAMD1B, AC048341.2, ZNF57,
AP000692.1, ACAA2P1, RPL13AP17, AGK-DT, LOC100421100, GPHN, ENSG00000228798, ZNF227, PRKAB1, BCAP31, PTBP1, KDM5B, AC003986.2, UBQLN1, ZNF12, ZNF594, SLC4A1, GNB1, DYNC1I1, ENSG00000223559, GRIK3, ENSG00000278902, MTMR11, HTATSF1, LDB2,
AKAP9, HDAC3, AP005271.1, LRRC28, UBE2E1, RNA5SP488, BPNT2, IRF9, FAM167A, RBM4B, GCC1, FBXO17, OR1R1, RNASE12, NUP54, SP2, ERMARD, RN7SL259P, TPM2, ADSS2, ENSG00000237947, VAMP4, ASPRV1, COL6A5, TXNRD1-AS1,
CADM4, DLGAP3, SGK1, LINC01629, EED, GIHCG, CCDC74A, ANAPC2, LINC02734, SCLT1, RPLP0, SMARCD3, ENSG00000272662, ENSG00000271855, RNU6-909P, ZNF721, IFT70B, YTHDF1, WNK3, H2BC11, OR1I1, SAYSD1, LRRC53, PDHX, MRPS2,
ENSG00000279077, MTND2P6, BCL2L2-PABPN1, ENSG00000280042, HSPA13, FAM171A2, LOC100533708, KRTAP5-2, HMGCS1, LOC124904411, ENSG00000257622, ALDH7A1P1, RNU2-8P, ENSG00000219757, EMG1, KCNK3, ZNF460, SDCBP2, TRPV1, EP300, NBPF11, BICRA, SNORA21, ZNF781, GPC6,
SLC38A6, S100P, ADAMTS1, AKIRIN1, BCL2L1, ENSG00000277324, MED31, PCDHA11, SNORA57, LRP10, ENSG00000256852, YPEL2, MIR3147HG, LINC01410, STRN3, C2orf76, PCOLCE, UNC80, TMEM126A, PANK4, ENSG00000230739, PLEKHA8P1, NLE1, LOC124904048, RRN3P1,
COX15, NAMPTP3, MED6, B4GALT5, SLC25A40, SPG11, XIAPP3, TIRAP, ZNF579, ENSG00000235214, ENSG00000272639, LOC105369167, B4GAT1-DT, MOB1A, PPIAP63, SLC25A27, FOS, ENSG00000283263, PRR23C, SLC25A19, FNDC3B, LINC00216, NAA20, TUT7, STXBP2,
HBE1, FAM86HP, MAPK13, AC015722.2, TSNAX-DISC1, MAZ, HCAR1, UQCRC2, AL606970.2, DTL, SH2D3C, AC027279.2, ENSG00000279905, ENSG00000229612, HDAC2, ZNF688, CASP3, KAT2B, RBMS2, PLPBP, TOP3A, GOLGA8B, LINC00922, ENSG00000279993, PTPN1,
ENSG00000278587, DNAJB6, MPHOSPH6, ENSG00000272645, ENSG00000176882, LINC00471, CACNA2D4, PTBP2, TMEM18-DT, CXXC4, AP3B1, RNU6-7, RASAL1, AVIL, BOLA1, TRAPPC2B, MID1, ENSG00000239985, B3GAT1, CPTP, SAE1, PRXL2A, RNU6-439P, EXD1, C9orf85,
ASB8, POMK, CDCA7, AC097641.2, SH3BGRL2, PYGL, PSMG4, RBAK, ENSG00000214659, SCO2, SUCLA2-AS1, AC005921.2, RNF4, LINC01411, RNU6-542P, RPL37AP4, ENSG00000225665, BDH1, MIR3910-1, ENSG00000225760, EID2B, ENSG00000227009, RPL7AP64, ZNF211, SLC9D1,
MT-ND5, EFNA3, IBA57-DT, RWDD3, MROH1, NBPF9, MBNL1-AS1, MTND2P16, ERLN, THRA, NOL11, ENSG00000253330, MTERF3, MGLL, MRPL11, SMARCE1, AP3M2, LOC124900179, PGAP2, SNTA1, AL392172.1, ADPRS, LOC100287792, AC137630.3, PCBP2,
ENSG00000259068, MPZ, ENSG00000266479, ENSG00000227062, ILF2P1, ENSG00000260233, SF1, ZWILCH, CDH3, ATP6V1D, GPATCH2L, AC073957.1, HMGN1P32, ENSG00000279075, ENSG00000269388, MACROD2, AL109811.4, RN7SL82P, ENSG00000248503, AGPAT3, SLC44A2, ETNPPL, ENSG00000186301, RAB17, LINC-PINT,
ENSG00000249679, GSTCD, CTBP1, PARP2, AC021192.1, UBL7, IL18, PCNA, EIF2AP4, PI4KB, AC040170.1, AC002519.1, ENSG00000230530, ARFGEF1-DT, CACNB3, RASSF1, ZMIZ1-AS1, DSP, NXNL1, CEP68, ENSG00000258704, C21orf91, PLAAT1, ENSG00000279613, RNU6-279P,
CCZ1P1, GGT5, GPR146, ANKRD6, AL450992.1, HM13, MEIS1, RPS29P26, AC135050.1, ENSG00000251209, BBIP1, CEMIP2, STX5, GTSF1, AL356488.2, AC090125.1, AL121761.1, FAM3D, ENSG00000223452, GRIN2A, FLYWCH2, ENSG00000254854, MYO9A, ADAT1, CDH13-AS2,
ACTL6A, LAD1, ENSG00000256100, RPS10-NUDT3, RUSC1-AS1, ENSG00000231369, SMPDL3A, CFAP276, THSD7A, PTMA, GDA, GCC2, TTLL1, BTG1, NPAT, ATG2A, TET2, WDR83, ZNF790, ENSG00000133961, ENSG00000279628, ENSG00000269035, SNORA7A, ENSG00000253618, ENSG00000283234,
AL359697.1, PHLDB1, GPRIN1, NPAS3, AL391069.3, CAV2-DT, ENSG00000278911, PIKFYVE, YAP1P3, PDS5A, CALM2, PACC1, OSBPL11, KHDC4, ENSG00000258457, TGFBI, ENSG00000255136, MIF4GD-DT, ENSG00000251775, PTP4A2, FBXL9P, PPME1, BORA, P4HA1, ARL14EP,
PRPH, MED8, SLC2A9-AS1, LINC00302, MTCO2P17, TARS2, APOL2, KCNAB2, AC005225.2, LINC00957, PELP1-DT, AC022166.2, TCF4, ENSG00000264187, CHKB-CPT1B, DDX46, ENSG00000234323, LMAN2, AC108868.1, AHNAK, RPL26P27, ZNF506, KCNAB3, BLVRA, TTC28-AS1,
AKAP2, OTX2, ENSG00000249887, AC092117.1, CCDC13, MIR4256, DYNLT2, DAAM2-AS1, ENSG00000280312, CXXC1, AP005436.1, LOC124900537, WDR89, AC010761.6, NRSN1, RIBC2, ENSG00000196295, PTTG1IP, HSPA9, ENSG00000215094, RNA5SP480, GOLM1, HMG20B, IPO11, FAM47E-STBD1,
TENM3, AP3S1, AL513523.3, USE1, MCOLN1, CSAD, ENSG00000232917, FKBP10, ANKMY1, ARIH2, SARS1, AGPAT1, ALG1L2, AC018638.7, WDR35-DT, GPN1, ENSG00000204709, ST7-OT4, ENSG00000279518, ENSG00000253633, MLEC, MOB4, SBNO1, SDK1, VDAC2,
ENSG00000226864, TCF7L1-IT1, ARL14, ENSG00000226853, COX20, CAND1, AC110769.2, DCLRE1A, HACL2, ENSG00000259827, TRIP13, ENSG00000252839, ENSG00000273637, WDR91, HSD11B1-AS1, CYP27A1, CCR10, ZNF507, PDE3B, ZBTB20-AS3, SPECC1-DT, LINC01844, F11-AS1, PIP5KL1, RNF216P1,
TMEM200B, KHSRP, FXYD2, ENSG00000228801, TTLL5, LETM2, AC098934.4, MICOS10, TIFA, ENSG00000282968, SLC30A8, GORAB-AS1, AL355581.1, CLDN4, DDX55P1, STRBP, ITGB3BP, SAMD9, MS4A6A, AC063979.2, NLRP14, ENSG00000229112, TSPOAP1-AS1, PEX11G, CLNK,
PTRH1, GMPSP1, AC012501.2, ENSG00000277422, TTC9, ENSG00000235926, LINC01247, RNU6-951P, FASTKD5, ASXL3, ARID2, CD300LG, H2AZ2-DT, RN7SL664P, MAT2B, EEA1, TMEM67, FRMD4A, SLC28A2-AS1, ZNF200, ENSG00000266188, OTUD4, AL353614.1, RSPRY1, ZNF280B,
ENSG00000253553, CCNL1, OR52S1P, PTK2, KIF12, RABL3, TXNRD3, EPG5, KLK8, SPOCK1, RNASE6, ARK2N, ATP6V0A2, NUP43, AC009812.1, ENSG00000253216, CYREN, Z94721.1, AC018445.1, WDR54, CARMIL2, RRAGD, THTPA, VARS1, NTF4,
C14orf93, ENSG00000249210, SMIM26, RUSC1, LSM3, LINC01322, KIRREL1, LGALS1, UNCX, ARHGEF18, SEC24C, AC113418.1, SLC2A1-DT, TMPRSS11BNL, ENSG00000259615, ORC5, IKBKB, MAFTRR, ENSG00000105793, YWHAQ, CD81, ENSG00000205018, ENSG00000261130, PTPN12, ZSCAN5B,
ENSG00000259558, CHORDC1, ANAPC4, NELL2, TSHR, AC092354.1, BCL6, TRAM2, DHX8, MRPL38, CEP15, CHTF18, ENSG00000278999, ARL4A, MEPCE, ENSG00000262810, PCSK4, ENSG00000255823, AC020922.4, MORN4, MIRLET7IHG, DHDDS, LOC124901582, RIPK4, LRSAM1,
EIF5, KCNIP2-AS1, NFKBIA, HIPK1-AS1, DPP7, AC022039.1, ENSG00000231793, HERC4, ZNF496, ENSG00000245322, ENSG00000163156, MPP4, TXLNA, RICTOR, HOXB2, SLC37A3, ETFA, NSMCE4A, RNA5SP410, ENSG00000270269, CCN2, CFAP210, ENSG00000261811, STARD3NL, DAPP1,
ALKBH3, PWWP2A, MMS19, UBP1, STAT3, ENSG00000154874, FOXA1, NKAIN4, NME1, ENSG00000256222, CETN3, TULP3, ITGA7, PSMB4, DLX2-DT, CHST6, PLBD2, PDE4C, ENSG00000273674, GHRHR, TOPBP1, LOC124909376, AL592494.1, VCPIP1, REEP1,
DAXX, ENSG00000253582, TMEM45A, LONP1, ADARB1, TMEM170B, MRPL43, MAN1B1, NUMBL, HDAC5, RNU6-499P, LINC01194, GNGT2, CARHSP1, NPPA-AS1, AC114956.3, C1orf174, SPRYD7, RNU1-130P, PBX1, ENSG00000229814, AL513211.1, SNORD42B, ENSG00000249271, ITGBL1,
OR2G1P, DENND2D, NRAL, RIT2, SUPT5H, ENSG00000268100, ENSG00000261821, SMR3A, UBR2, POLD3, CPLX2, PHF3, AC008063.2, ACAT2, RAB30, POLR3A, UBXN1, CCDC12, DDX43P3, MIR4526, DEPDC5, UGDH-AS1, TCF7L2, LRRC8C-DT, AC010327.5,
ADIPOR2, PPM1F, SPATC1L, SS18L2, SPOUT1, NUP93, ZNF608, INTU, AC136475.5, AC025437.2, LOC124906348, METTL5P1, LRRC40, ZMIZ1, FAM47E, ENOPH1, KCTD21-AS1, PARP16, AL512310.9, ENSG00000262670, LRRC37A3, TIMD4, CNPY2, NEU3, MIR585

Factor: ARNT (aryl hydrocarbon receptor nuclear translocator)
